Organism: Rattus norvegicus
Source: miEAA, miRBase Seed family mature

microRNAs (1):
- rno-miR-412-3p

microRNA set: UUCACCU
